Organism: Homo sapiens
Source: miEAA, miRPathDB GO Biological process mature

microRNAs (1):
hsa-miR-21-5p

microRNA set: regulation of voltage-gated sodium channel activity
